# EPCAM (epithelial cell adhesion molecule)

Organism: Homo sapiens
Source: TransmiR v3, ChIP-seq

Level 1: binding at a predicted promoter (1):
hsa-mir-12136

Level 2: binding at a promoter supported by high-throughput data (2):
hsa-mir-4461 hsa-mir-4485
